microRNA set: EPX
Species: Homo sapiens
Database: miEAA, miRTarBase mature

microRNAs (8):
hsa-miR-1236-3p, hsa-miR-3127-3p, hsa-miR-6734-3p, hsa-miR-6749-3p, hsa-miR-6756-3p, hsa-miR-6780b-3p, hsa-miR-6818-3p, hsa-miR-6826-3p
